# ETV4 (ETS variant transcription factor 4)

Organism: Homo sapiens
Source: ChEA3 tissue library, lymphatic
Content: genes co-expressed with the factor in samples of this tissue

Co-expressed genes (300):
PLOD1, PLOD3, CYTL1, RRBP1, EIF4G1, GGT5, SIGMAR1, PON2, SPATA18, PTGR1, MMP14, SMPD1, HTATIP2, GGH, RP11-443P15.2, AGMO, ERLIN1, MAST2, CKAP4, IGSF23, TRIP6, CD276, PDIA6, SHB, AC004870.5,
CHRDL2, NR2F6, ITGB5, NMB, DBN1, PRR9, P3H3, EBNA1BP2, P3H4, TMED1, CHAC1, KIF3C, GPR37, SEC24D, C11orf52, FKBP10, OGFOD1, SH3GL1, GDF15, WNK4, GMDS, RTP3, AFP, ANPEP, CABYR,
MRPL17, AURKA, RP11-35N6.6, EIF4EBP1, ARID3C, FAM219A, RMDN3, ASAP2, ANXA2P1, AP1S1, EHD2, DDRGK1, NR2F1, TBC1D2, TACO1, GBX2, HMGA2, UNC13B, MRC2, FAH, LOXL2, POPDC3, EVI5L, EVC, ATP6V0C,
ERCC2, EVA1A, HGFAC, MFAP2, ADAM15, SERPINC1, TM6SF2, MTND6P3, IL17RC, ATN1, GET3, SMAGP, SLC35D2, MGAT4B, MMP17, IGF2BP2, NKX1-2, CYP17A1, ATAD3A, ENTREP3, MON1A, NECTIN2, SLC2A8, SLC38A12, TAF7L,
OPRPN, UBTD1, MFGE8, CALU, NRSN2, ANG, IFRD2, CYP8B1, PHLDA2, KNG1, PCOLCE, HSPBP1, EXT2, CDC42EP1, UGT1A3, ADIPOR2, AC010091.1, PAPPA2, SLC25A13, KRT16P1, SHC1, F11, HCN2, LXN, BMP1,
ALB, HAPLN4, KDELR1, FETUB, RP11-566K11.2, F13B, NIBAN2, KRT16P2, ERAL1, MAP7D1, SLC39A14, LELP1, SRXN1, ATP5MF-PTCD1, CTNNAL1, PSME3, MYOF, PCGF2, ZNF618, RAB2A, PEX14, MAPRE3, CGA, RP11-248E9.7, ASPH,
ITGA3, KRT16P3, NOMO1, DKK4, TRIB3, RP11-386G11.11, WASF1, C8orf48, RP11-989E6.13, PVR, SAA4, THPO, PLIN3, SCYL1, TRIM9, MARK4, SCCPDH, PRDX4, THSD4, PLCB3, DAO, MSANTD3-TMEFF1, NR1I2, PPIB, CCDC124,
PCDHGA12, MASP1, UBE2M, MUC6, STOML2, POLR3G, AP2M1, HRH1, DDX43P3, APOC3, UGT2B10, ANGPTL8, MRPL15, AZGP1, AC007326.12, C14orf39, ARHGEF16, TFR2, GAPDHP23, KIF7, ITGA5, PON3, CDC42BPB, SERPINF1, AKR1B10,
MCFD2, ANXA10, PLOD2, SLCO1B3, GSTA1, CLDN14, RPL39P, UGT1A9, MYDGF, RANGAP1, CTU1, GARS1, DCBLD2, BNC1, SYN1, LECT2, CD81, RP5-1121H13.1, TTR, GAMT, CPB2, APOA5, DDAH1, FGF16, RTN4,
RP11-80H5.5, PROSER2, RP11-343C2.11, PTS, RP11-134C1.1, SPATS2L, SGTA, FGD1, MATN3, F9, SLC4A2, CTB-60B18.22, AHSG, LTBR, ASB17, ADH1A, EPHB2, SYT9, LACTB2, GRIN2D, TMBIM6, NEFH, VN1R110P, SRPX2, GPSM1,
RNF25, GANAB, RP11-299H22.4, PACSIN3, SLC38A3, GPX4, ZNRF2P1, RP11-404G16.2, VAT1, AGFG2, AC007326.9, FOXP4, GMPR, TM4SF5, CCN2, APLP2, PEDS1, PFN1P11, UCHL1, RAD23A, LRRC73, AKR1C4, MTTP, SCAMP3, FXR2,
WLS, HOXB8, APOH, RPSAP52, MT2A, MLXIPL, MEIS3, AFM, MED24, KIAA1755, DHDDS, HERC2P7, CTSB, ITIH1, SLC6A12, ALX1, PXDN, BCAR1, OPTN, CCDC9B, KRTAP2-3, NKX2-2, TMEM176B, HTRA1, HOXA11
